GO term: eye blink reflex
Species: Canis lupus familiaris
Database: Gene Ontology annotations
Description: The reflex process in which a mechanical stimulus applied to the eye elicits a response of the eyelid closing.
Identifier: GO:0060082
Synonyms: nictitating membrane reflex
Parent terms: is a reflex
Aspect: biological process
Evidence codes: ISA sequence alignment

Genes annotated directly (1):
- KCNMA1 (potassium calcium-activated channel subfamily M alpha 1): involved in, ISA PMID:8973172
